Phenotype: Enlarged labia minora
Species: Homo sapiens
Database: Human Phenotype Ontology gene annotations
Description: Increase in size of the folds of skin between the outer labia.
Identifier: HP:0008683
Synonyms: Hypertrophic labia minora; Labia minora hypertrophy
Parent terms: is a Labial hypertrophy; is a Abnormal labia minora morphology

Genes with this phenotype in their diseases (2):
- ESCO2 (establishment of sister chromatid cohesion N-acetyltransferase 2): Roberts-SC phocomelia syndrome (OMIM:268300)
- KAT6B (lysine acetyltransferase 6B): genitopatellar syndrome (OMIM:606170)
